Bison priscus: curated Gene Ontology annotations
Source: UniProt-GOA
Evidence codes: ISS sequence or structural similarity

cytoplasm (cellular component, GO:0005737)
- BGLAP (Osteocalcin): located in, ISS

extracellular region (cellular component, GO:0005576)
- BGLAP: located in, ISS

brain development (biological process, GO:0007420)
- BGLAP: involved in, ISS

cellular response to insulin stimulus (biological process, GO:0032869)
- BGLAP: involved in, ISS

cognition (biological process, GO:0050890)
- BGLAP: involved in, ISS

glucose homeostasis (biological process, GO:0042593)
- BGLAP: involved in, ISS

learning or memory (biological process, GO:0007611)
- BGLAP: involved in, ISS

negative regulation of bone development (biological process, GO:1903011)
- BGLAP: involved in, ISS

positive regulation of neurotransmitter secretion (biological process, GO:0001956)
- BGLAP: involved in, ISS

regulation of testosterone biosynthetic process (biological process, GO:2000224)
- BGLAP: involved in, ISS

type B pancreatic cell proliferation (biological process, GO:0044342)
- BGLAP: involved in, ISS

hormone activity (molecular function, GO:0005179)
- BGLAP: enables, ISS

structural constituent of bone (molecular function, GO:0008147)
- BGLAP: enables, ISS
